# didanosine

Organism: Homo sapiens
Source: DSigDB
Evidence: ChEMBL activity

Targets (5):
- CYP3A4 (cytochrome P450 family 3 subfamily A member 4)
- CYP2D6 (cytochrome P450 family 2 subfamily D member 6 (gene/pseudogene))
- CYP1A2 (cytochrome P450 family 1 subfamily A member 2)
- CYP2C9 (cytochrome P450 family 2 subfamily C member 9)
- CYP2C19 (cytochrome P450 family 2 subfamily C member 19)
